Kinase: TIE1 (tyrosine kinase with immunoglobulin like and EGF like domains 1)
Organism: Homo sapiens
Source: KEA3, prePPI library
Content: binding partners predicted by PrePPI

Interacting proteins (502):
A2M, ABI1, ABI3, ABL1, ABL2, ACE, ACER2, ACTN1, ACTN4, ACVR1, ACVR2A, ACVR2B, ACVRL1, ADAM2, ADIPOQ, ADORA1, ADRB2, AGGF1, AKT1, AKT2, ALK, ALPK3, AMOT, ANGPT1, ANGPT2,
ANGPT4, ANKK1, ANXA2, APC, APOE, APOH, APP, AQP1, AQP3, AR, ARAF, ARAP3, ARRB1, ARRB2, ASCL1, ATM, ATP1B1, ATXN1, AXL, BCAR1, BCL2, BCR, BIN1, BLK, BMP10,
BMP2, BMP4, BMP7, BMPR1A, BMPR2, BMX, BOC, BTK, C3, C3AR1, C5AR1, C6, CATSPER1, CAV1, CCL2, CCM2, CCND1, CCNE1, CD2AP, CD34, CD38, CD4, CD44, CD8A, CD8B,
CD9, CD93, CDC37, CDH5, CDK1, CDK13, CDK2, CDK4, CDK5, CDK6, CDK9, CDKN2D, CITED2, CLN3, CNMD, CNTN2, COL1A1, COL4A2, COPB1, CRISP1, CRKL, CSF1R, CSK, CSNK1E, CSNK2A1,
CTLA4, CTNNB1, CTSH, CUL7, CX3CL1, CX3CR1, CXCL10, CXCL12, DAB2, DAG1, DCC, DDR1, DDR2, DIPK1B, DIPK2B, DLC1, DLL4, DOC2B, DOK1, DRD2, DUSP1, DYRK1A, DYRK1B, ECSIT, EFNA1,
EFNB1, EGFL7, EGFR, ENG, EP300, EPHA1, EPHA10, EPHA2, EPHA3, EPHA4, EPHA5, EPHA7, EPHA8, EPHB1, EPHB2, EPHB3, EPHB4, EPHB6, ERBB2, ERBB3, ERBB4, ERG, ESAM, ESR1, ESR2,
ETS1, EZR, F10, F3, F7, FASLG, FER, FES, FGD5, FGF2, FGF22, FGF3, FGF7, FGFR1, FGFR2, FGFR3, FGFR4, FGR, FLNA, FLT1, FLT4, FN1, FOXC1, FOXF1, FOXO4,
FUT8, FYN, FZD10, FZD4, GAB2, GATA2, GATA4, GDAP1, GDF2, GJC1, GNAI2, GRB10, GRB2, GRB7, GRK1, GRK2, GRK5, GSK3A, GSK3B, GSN, HCK, HDAC1, HDAC5, HDAC7, HDAC9,
HEY2, HHEX, HNRNPA2B1, HOXA13, HOXA5, HSP90AA1, HSP90AB1, HSPA4, HSPA8, HSPG2, HYAL4, ICAM1, IGF1R, IGFBP5, IGFBP7, IGSF8, IKZF1, IL17F, IL1A, IL1B, IL6ST, ILK, INPP5D, INPPL1, INSR,
INSRR, IRAK1, IRAK3, IRS1, IRS2, ITGA1, ITGA4, ITGB3, ITK, ITSN1, IZUMO1, JAK1, JAK2, JAK3, KDM6B, KDR, KIT, KLF4, KLK3, KMT2E, KRT40, KSR1, LAMA4, LATS2, LCK,
LCP2, LILRB1, LIMK1, LINGO1, LMNA, LRRK1, LRRK2, LTK, LYN, MAP1LC3A, MAP2K1, MAP2K7, MAP3K1, MAP3K10, MAP3K11, MAP3K20, MAP3K3, MAP3K5, MAP3K7, MAPK1, MAPK3, MAPK7, MAPK8IP2, MATK, MDFI,
MERTK, MEST, MET, MICB, MOS, MPZL1, MSN, MST1R, MUSK, MYC, MYH11, MYH14, MYLK, MYLK2, MYO1E, MYO7A, NCK1, NCK2, NCOR2, NECTIN2, NID1, NISCH, NKX2-1, NKX2-5, NODAL,
NOS3, NOTCH1, NOTCH4, NOX5, NPR1, NR2F2, NRG1, NTRK1, NTRK2, NTRK3, OBSL1, OXT, PACSIN1, PAK1, PAK2, PDGFA, PDGFB, PDGFRA, PDGFRB, PDLIM7, PDPK1, PECAM1, PF4, PGF, PHKG2,
PIK3R1, PIK3R2, PIK3R3, PKD1, PLA2G4A, PLAU, PLCG2, PLXND1, PML, PODN, PODXL, PPARG, PPARGC1A, PRKAA1, PRKACA, PRKACB, PRKCA, PRKCB, PRKCD, PRKCE, PRKCH, PRKCQ, PRKCZ, PRKD1, PROK1,
PRSS3, PSG5, PTEN, PTK2, PTK2B, PTK6, PTPN1, PTPN11, PTPRB, PTPRC, PTPRF, PTPRG, PTPRJ, PTPRK, PTPRM, PTPRU, PXN, QKI, RAMP2, RARA, RARG, RASA1, RBP4, RBPMS, RELA,
RET, RIN1, RIN2, RIN3, ROBO1, ROBO2, ROBO4, ROPN1B, ROR1, ROR2, ROS1, RPS6KA4, RPS6KB1, RUNX1, RXRA, RYK, SERPINA5, SERPINE1, SFN, SH2B2, SH2D2A, SH3KBP1, SHANK3, SHB, SHC1,
SHC3, SHE, SHH, SIRT1, SLC10A3, SMAD1, SMAD2, SMAD3, SMAD7, SMO, SNCA, SOCS1, SOCS2, SOCS3, SORBS1, SOX17, SOX18, SOX2, SOX7, SP100, SPAM1, SQSTM1, SRC, SRMS, SRPX2,
STAB1, STAP1, STAT1, STAT3, STAT5A, STAT5B, STK11, STK25, STX2, SYK, SYNJ1, SYNRG, TAOK2, TBX3, TBX5, TBXT, TCAP, TCF21, TCF7L1, TEC, TEK, TFRC, TGFB1, TGFBR1, TGFBR2,
TGFBR3, TGM2, THBS1, THBS4, THY1, TIE1, TIPARP, TNFRSF1A, TNK2, TNN, TNNI3, TOR1AIP1, TP53, TP63, TPM1, TRAF6, TRIB1, TRIB3, TRIM16, TRIM28, TTN, TXK, TYK2, UBD, VAPA,
VASH1, VAV1, VAV2, VAV3, VCAM1, VDR, VEGFA, VEGFB, VEGFC, VTN, WNT5B, WNT8A, WNT8B, WNT9A, WNT9B, WT1, YES1, YWHAB, YWHAE, YWHAG, YWHAH, YWHAQ, YWHAZ, ZAP70, ZFP36,
ZFYVE9, ZMIZ1
